Organism: Homo sapiens
Source: CellMarker 2.0
Tissue: Skin
Condition: normal

Marker genes (1):
- PLA2G2A (phospholipase A2 group IIA): experiment (PMID 35013299)

Cell type: Healing Enriched-Fibroblast, Skin
Papers: Single cell transcriptomic landscape of diabetic foot ulcers. Nature communications 2022 (PMID 35013299)
